Orthopnea
Homo sapiens, Harmonizome dataset DisGeNET Gene-Phenotype Associations

Link: https://www.disgenet.org/browser/0/1/0/C0085619
Set type: phenotype
Association: gene-phenotype associations curated from genetic association studies
Measurement: genetic association by data aggregation from genome-wide association and other genetic association studies

Genes (13):
AGRN AK9 CHRNA1 CHRNB1 CHRND CHRNE COL13A1 DOK7 LRP4 MUSK RAPSN SCN4A TTN
